GO term: malate dehydrogenase activity
Species: Rattus norvegicus
Database: Gene Ontology annotations
Description: Catalysis of the reversible conversion of pyruvate or oxaloacetate to malate.
Identifier: GO:0016615
Parent terms: is a oxidoreductase activity, acting on CH-OH group of donors
Child terms with annotated genes: malic enzyme activity (3); L-malate dehydrogenase (NAD+) activity (2); L-malate dehydrogenase (NADP+) activity (1)
Aspect: molecular function
Evidence codes: IDA direct assay; IEA electronic annotation

Genes annotated directly (4):
- Lipf (lipase F, gastric type): enables, IDA PMID:15809022
- Mdh1 (malate dehydrogenase 1): enables, IDA PMID:2820961; IEA
- Mdh1b (malate dehydrogenase 1B): enables, IEA
- Mdh2 (malate dehydrogenase 2): enables, IDA PMID:1898089; IEA

Further genes annotated to more specific terms (3):
- Me2 (malic enzyme 2)
- Me1 (malic enzyme 1)
- Me3 (malic enzyme 3)
